# Hyal2

Organism: Mus musculus
Source: miEAA, NPInter mature

microRNAs (4):
mmu-miR-1894-3p, mmu-miR-31-3p, mmu-miR-542-3p, mmu-miR-680
